# AC010980.2

Organism: Homo sapiens
Source: miEAA, NPInter precursor

microRNAs (2):
hsa-mir-181c, hsa-mir-181d
